Meier-Gorlin syndrome 5
Drosophila melanogaster, Alliance of Genome Resources disease annotations

A Meier-Gorlin syndrome that has material basis in homozygous or compound heterozygous mutation in the CDC6 gene on chromosome 17q21.

Identifier: DOID:0080516
Synonyms: MGORS5
Parent terms: is a autosomal recessive disease; is a Meier-Gorlin syndrome
Evidence codes: IEA electronic annotation

Associated genes (1):
- Cdc6 (Cell division cycle 6): implicated via orthology, IEA based on CDC6 (Hsa)
